# acrosome matrix dispersal

Organism: Rattus norvegicus
Source: Gene Ontology annotations
Aspect: biological process
Evidence codes: IMP mutant phenotype

The proteolytic digestion of components in the acrosomal matrix that occurs as part of the acrosome reaction. The process can occur either in the cumulus oophorous facilitating the penetration of it by the sperm, or at the zona pellucida allowing the sperm to reach the plasma membrane of the egg where the inner acrosomal membrane of the sperm can interact with the egg plasma membrane.

Genes annotated directly (1):
- Acr (acrosin): involved in, IMP PMID:28859281

Identifier: GO:0002077
Parent terms: is a protein catabolic process; part of acrosome reaction
